muscle organ development
Sus scrofa, Gene Ontology annotations

The process whose specific outcome is the progression of the muscle over time, from its formation to the mature structure. The muscle is an organ consisting of a tissue made up of various elongated cells that are specialized to contract and thus to produce movement and mechanical work.

Identifier: GO:0007517
Parent terms: is a animal organ development; is a muscle structure development
Child terms with annotated genes: branchiomeric skeletal muscle development (2); muscle organ morphogenesis (33); skeletal muscle organ development (46)
Aspect: biological process
Evidence codes: IBA biological aspect of ancestor; IEA electronic annotation; ISS sequence or structural similarity

Genes annotated directly (2):
- MKX (mohawk homeobox): involved in, IBA
- MYOD1 (myogenic differentiation 1): involved in, IEA; ISS

Genes annotated directly: involved in, IEA (9):
CHD2, FHL1, FXR1, MYF5, MYF6, MYOG, SGCB, TRIM72, ZBTB42

Further genes annotated to more specific terms (73):
MEF2C, PKP2, RYR1, VPS54, HAND1, CCNT2, PROX1, DES, CHRNA1, DSP, MSC, MYLK, MYLK2, ZFPM1, NKX2-5, KLHL41, SCN11A, TBX20, TGFB1, BMP10, MYMX, MYORG, EGR2, TNNI3, PPP3CB,
S1PR1, ISL1, POPDC1, FRMD4B, MSTN, FOXP2, EDNRA, SMAD4, LEMD2, SVIL, ENG, NPHS1, WT1, POU4F1, NOTCH1, CAV2, MYL3, SELENON, MYBPC3, COL6A1, SIX4, TCF21, MED1, SHOX2, TGFBR1,
DLL1, ZFPM2, FOXL2, FOXH1, CHRND, SMAD7, DLL4, ACTA1, MYOZ3, MEGF10, LRP2, CNTNAP1, HEY2, KLHL40, CFLAR, EFEMP2, TNNT2, VRK3, DMD, TNNC1, STRA6, RHOA, MYOZ1
